Organism: Homo sapiens
Source: miEAA, miRPathDB Reactome mature

microRNAs (39):
- hsa-miR-106a-5p
- hsa-miR-1178-3p
- hsa-miR-125a-5p
- hsa-miR-146a-5p
- hsa-miR-146b-5p
- hsa-miR-15a-5p
- hsa-miR-17-5p
- hsa-miR-185-5p
- hsa-miR-195-5p
- hsa-miR-200b-3p
- hsa-miR-2054
- hsa-miR-21-5p
- hsa-miR-2114-5p
- hsa-miR-214-3p
- hsa-miR-302b-5p
- hsa-miR-302d-5p
- hsa-miR-3134
- hsa-miR-3152-3p
- hsa-miR-34a-5p
- hsa-miR-34b-3p
- hsa-miR-423-3p
- hsa-miR-4509
- hsa-miR-451a
- hsa-miR-4744
- hsa-miR-493-3p
- hsa-miR-5696
- hsa-miR-579-3p
- hsa-miR-584-5p
- hsa-miR-624-5p
- hsa-miR-6510-5p
- hsa-miR-664b-3p
- hsa-miR-668-3p
- hsa-miR-6716-5p
- hsa-miR-6756-5p
- hsa-miR-6760-5p
- hsa-miR-6766-5p
- hsa-miR-6853-5p
- hsa-miR-892b
- hsa-miR-9-3p

microRNA set: Toll Like Receptor 7/8 (TLR7/8) Cascade
